# free ubiquitin chain depolymerization

Organism: Saccharomyces cerevisiae S288C
Source: Gene Ontology annotations
Aspect: biological process
Evidence codes: IDA direct assay; IMP mutant phenotype

The process in which free ubiquitin chains, compounds composed of a large number of ubiquitin monomers, are broken down.

Genes annotated directly (3):
- DOA4 (ubiquitin-specific protease DOA4): involved in, IDA PMID:19410548
- UBP13 (ubiquitin-specific protease UBP13): involved in, IMP PMID:11076031
- UBP15 (ubiquitin-specific protease UBP15): involved in, IDA PMID:21665945; IMP PMID:21665945

Identifier: GO:0010995
Parent terms: is a protein depolymerization; part of ubiquitin recycling
